Organism: Mus musculus
Source: miEAA, NPInter mature

microRNAs (18):
- mmu-miR-135a-1-3p
- mmu-miR-1943-5p
- mmu-miR-1966-5p
- mmu-miR-297a-3p
- mmu-miR-297b-3p
- mmu-miR-297c-3p
- mmu-miR-30a-3p
- mmu-miR-30b-3p
- mmu-miR-30c-2-3p
- mmu-miR-30d-5p
- mmu-miR-30e-3p
- mmu-miR-384-3p
- mmu-miR-466a-3p
- mmu-miR-466b-3p
- mmu-miR-466c-3p
- mmu-miR-466e-3p
- mmu-miR-467g
- mmu-miR-802-5p

microRNA set: Otud4
